ADP transmembrane transporter activity
Gallus gallus, Gene Ontology annotations

Enables the transfer of ADP, adenosine diphosphate, from one side of a membrane to the other.

Identifier: GO:0015217
Parent terms: is a adenine nucleotide transmembrane transporter activity; is a purine ribonucleotide transmembrane transporter activity
Child terms with annotated genes: ATP:ADP antiporter activity (5)
Aspect: molecular function
Evidence codes: IBA biological aspect of ancestor; IEA electronic annotation

Genes annotated directly (3):
- SLC25A17 (solute carrier family 25 member 17): enables, IBA; IEA
- SLC25A42 (solute carrier family 25 member 42): enables, IEA
- SLC17A9 (solute carrier family 17 member 9): enables, IEA

Further genes annotated to more specific terms (5):
- A0A8V0YYX9
- SLC25A4 (solute carrier family 25 member 4)
- SLC25A5 (solute carrier family 25 member 5)
- SLC25A6 (solute carrier family 25 member 6)
- SLC35B1 (solute carrier family 35 member B1)
